regulation of osteoblast differentiation
Danio rerio, Gene Ontology annotations

Any process that modulates the frequency, rate or extent of osteoblast differentiation.

Identifier: GO:0045667
Parent terms: is a regulation of cell differentiation
Regulates: regulates osteoblast differentiation
Child terms with annotated genes: negative regulation of osteoblast differentiation (2); positive regulation of osteoblast differentiation (5)
Aspect: biological process
Evidence codes: IEA electronic annotation; IMP mutant phenotype; ISS sequence or structural similarity

Genes annotated directly (4):
- ucmab (upper zone of growth plate and cartilage matrix associated b): involved in, IEA
- mef2ca (myocyte enhancer factor 2ca): acts upstream of or within, IMP PMID:27789622
- atf4a (activating transcription factor 4a): involved in, ISS
- ptch2 (patched 2): involved in, IMP PMID:21126582

Further genes annotated to more specific terms (7):
atraid gdf10a riox1 runx1 runx2b scube3 tmem53
